microRNA: hsa-miR-380-3p
Species: Homo sapiens
Database: DIANA-TarBase v9

Targets supported by HITS-CLIP (54):
- AAK1 (AP2 associated kinase 1)
- ADAMTS1 (ADAM metallopeptidase with thrombospondin type 1 motif 1)
- ADD1 (adducin 1)
- AGTPBP1 (ATP/GTP binding carboxypeptidase 1)
- AKAP6 (A-kinase anchoring protein 6)
- ARID1B (AT-rich interaction domain 1B)
- BLTP1 (bridge-like lipid transfer protein family member 1)
- CHIC1 (cysteine rich hydrophobic domain 1)
- COPS2 (COP9 signalosome subunit 2)
- DUSP5 (dual specificity phosphatase 5)
- ENSG00000285708
- ENTPD6 (ectonucleoside triphosphate diphosphohydrolase 6)
- FOXP1 (forkhead box P1)
- GABRG2 (gamma-aminobutyric acid type A receptor subunit gamma2)
- GEMIN6 (gem nuclear organelle associated protein 6)
- GLCCI1 (glucocorticoid induced 1)
- H3C10 (H3 clustered histone 10)
- HS6ST3 (heparan sulfate 6-O-sulfotransferase 3)
- JADE1 (jade family PHD finger 1)
- KBTBD2 (kelch repeat and BTB domain containing 2)
- KCNK10 (potassium two pore domain channel subfamily K member 10)
- KCNN3 (potassium calcium-activated channel subfamily N member 3)
- LARP4 (La ribonucleoprotein 4)
- MAP3K20 (mitogen-activated protein kinase kinase kinase 20)
- METAP2 (methionyl aminopeptidase 2)
- MMGT1 (membrane magnesium transporter 1)
- MRE11 (MRE11 double strand break repair nuclease)
- NAA16 (N-alpha-acetyltransferase 16, NatA auxiliary subunit)
- NET1 (neuroepithelial cell transforming 1)
- NIPAL2 (NIPA like domain containing 2)
- NR3C2 (nuclear receptor subfamily 3 group C member 2)
- OCIAD1 (OCIA domain containing 1)
- OGA (O-GlcNAcase)
- PDGFRB (platelet derived growth factor receptor beta)
- PPIP5K2 (diphosphoinositol pentakisphosphate kinase 2)
- PSMD12 (proteasome 26S subunit, non-ATPase 12)
- PTPN11 (protein tyrosine phosphatase non-receptor type 11)
- RFX3 (regulatory factor X3)
- ROCK2 (Rho associated coiled-coil containing protein kinase 2)
- RPAP2 (RNA polymerase II associated protein 2)
- RPN1 (ribophorin I)
- SLC12A2 (solute carrier family 12 member 2)
- SLCO1A2 (solute carrier organic anion transporter family member 1A2)
- SLITRK5 (SLIT and NTRK like family member 5)
- SMU1 (SMU1 DNA replication regulator and spliceosomal factor)
- SNX2 (sorting nexin 2)
- SOX6 (SRY-box transcription factor 6)
- SRSF10 (serine and arginine rich splicing factor 10)
- STARD10 (StAR related lipid transfer domain containing 10)
- TGFBR1 (transforming growth factor beta receptor 1)
- UBR3 (ubiquitin protein ligase E3 component n-recognin 3)
- XRN1 (5'-3' exoribonuclease 1)
- XRN2 (5'-3' exoribonuclease 2)
- ZMYM4 (zinc finger MYM-type containing 4)

Targets supported by Microarrays (20):
- CHSY1 (chondroitin sulfate synthase 1)
- CLGN (calmegin)
- DDX5 (DEAD-box helicase 5)
- ERI1 (exoribonuclease 1)
- GNE (glucosamine (UDP-N-acetyl)-2-epimerase/N-acetylmannosamine kinase)
- GOLPH3 (golgi phosphoprotein 3)
- KLHL15 (kelch like family member 15)
- OPN3 (opsin 3)
- PIGC (phosphatidylinositol glycan anchor biosynthesis class C)
- PKD2 (polycystin 2, transient receptor potential cation channel)
- PPIL3 (peptidylprolyl isomerase like 3)
- RAB21 (RAB21, member RAS oncogene family)
- RAB23 (RAB23, member RAS oncogene family)
- SAMTOR (S-adenosylmethionine sensor upstream of mTORC1)
- SLC2A3 (solute carrier family 2 member 3)
- SLC37A3 (solute carrier family 37 member 3)
- SPC24 (SPC24 component of NDC80 kinetochore complex)
- TMEM41B (transmembrane protein 41B)
- TSNAX (translin associated factor X)
- UBR7 (ubiquitin protein ligase E3 component n-recognin 7)
